Organism: Homo sapiens
Source: Harmonizome dataset DisGeNET Gene-Phenotype Associations
Set type: phenotype
Association: gene-phenotype associations curated from genetic association studies
Measurement: genetic association by data aggregation from genome-wide association and other genetic association studies

Genes (386):
ABCA4, ABCD1, ABCG1, ABCG2, ABHD12, ACKR1, ACTB, ADAMTS10, ADORA2A, AGBL5, AHI1, AHR, AHSG, AIP, AIPL1, ALDH1A1, ALMS1, ALPG, AMD1, ARG2, ARHGEF18, ARL13B, ARL2BP, ARL3, ARL6,
ARMS2, ARNT2, ARV1, ASPA, ASRGL1, ATF6, ATF6B, ATIC, ATOH7, ATP1A3, ATP6V1H, ATRX, ATXN7, AVP, B3GALNT2, B3GNT1, BBS2, BCOR, BDNF, BEST1, BMP4, BRCA1, BSG, BTNL2, C1QTNF5,
C4A, CA4, CACNA1C, CAPN5, CASP4, CC2D2A, CCDC102B, CCR1, CCR3, CD109, CD80, CDH23, CDH3, CDHR1, CEP290, CEP78, CERKL, CES1, CFAP418, CFH, CGAS, CHM, CHML, CKAP4, CLC,
CLCN3, CLCN7, CLN3, CLN5, CLN6, CLRN1, CLTA, CLU, CNGA1, CNGA3, CNGB1, CNTLN, COL2A1, CORO7, COX7B, CRB1, CRB2, CRX, CRYBB1, CRYBB2, CRYGS, CSF2, CTC1, CYP1B1, DHDDS,
DHX16, DHX38, DICER1, DPYSL5, EFEMP1, ELOVL4, EPHX2, EPO, ERAP1, ERG, EYS, FAM161A, FAS, FASN, FBLN5, FBN1, FGF2, FHL1, FKRP, FKTN, FLVCR1, FOXC1, FOXRED1, FRAS1, FREM2,
FSCN2, FZD4, GALC, GCA, GFAP, GJB2, GM2A, GMDS, GMPPB, GNAQ, GNAS, GNAT1, GP1BA, GP1BB, GRIP1, GUCA1A, GUCA1B, GUCY2D, HCCS, HDAC6, HEXA, HEXB, HGSNAT, HIF1A, HLA-B,
HLA-DRB1, HPS1, HSPB3, HTRA1, IDH3A, IDH3B, IDUA, IFT140, IFT172, IFT88, IL10, IL12A, IL23R, IL6, IMPDH1, IMPG2, INS, IQCB1, IRAK1, IRAK1BP1, ITGA2, ITGA2B, ITGB3, KCNJ13, KIAA1549,
KIF11, KIF14, KIZ, KLHL7, KLRC4, KRT20, LAMB2, LAMC2, LARGE1, LCA5, LCN2, LRAT, LRP5, MAK, MAPT, MASP1, MCOLN1, MEFV, MEN1, MERTK, MFSD8, MOG, MPEG1, MPI, MS4A1,
MT-ATP6, MT-ND1, MT-ND2, MT-ND3, MT-ND6, MYO7A, MYOC, NAA10, NDE1, NDP, NDUFA1, NDUFA11, NDUFA6, NDUFAF1, NDUFAF2, NDUFAF3, NDUFAF4, NDUFAF5, NDUFB10, NDUFB11, NDUFB3, NDUFB9, NDUFS1, NDUFS2, NDUFS3,
NDUFS4, NDUFS6, NDUFS7, NDUFS8, NDUFV1, NDUFV2, NEK2, NEO1, NF2, NLRC4, NLRP3, NMNAT1, NOS1, NR2E3, NRL, NUB1, NUBPL, NUCLEOLIN, NXNL1, OAT, OFD1, OLFM4, OPA1, OPA3, OPTN,
PANK2, PAX6, PCARE, PCDH15, PDC, PDE6A, PDE6B, PDE6G, PDGFB, PEX6, PGK1, PHIP, PIK3R2, PITX3, PLG, PLOD1, PLTP, PLXNA2, PMPCA, PNPLA6, POGZ, POLG, POMGNT1, POMK, POMT1,
POMT2, PPARGC1A, PPT1, PQBP1, PRCD, PROM1, PROS1, PRPF3, PRPF31, PRPF4, PRPF6, PRPF8, PRPH2, PRSS23, PTPRC, RABGEF1, RAP1A, RBP3, RBP4, RD3, RDH12, REEP6, REN, RGR, RHO,
RLBP1, ROCK2, ROM1, ROS1, RP1, RP2, RP9, RPE, RPE65, RPF2, RPGR, RPS27, RPSA, RS1, SAG, SCAPER, SCN1A, SDHA, SDHAF1, SDHB, SDHD, SEC16B, SEMA4A, SERPINF1, SETD2,
SIX6, SLC24A1, SLC25A22, SLC4A11, SLC4A3, SLC4A4, SLC52A2, SLC7A14, SMARCB1, SMCHD1, SNRNP200, SOCS3, SOX2, SPATA7, SST, STARD9, STAT1, STAT3, STAT4, SUCNR1, SUFU, TBC1D24, TBK1, TCF21, TCIRG1,
TERF2IP, TFPI, TGFB1, TIMM8A, TIMMDC1, TIMP3, TLR4, TMEM126B, TMEM138, TMEM216, TMEM231, TMEM237, TMEM67, TNFRSF14, TNFSF11, TOPORS, TP63, TST, TTC8, TTK, TTR, TUB, TULP1, TYR, UBAC2,
UHRF1, USH1C, USH2A, UVRAG, VCP, VEGFA, WDR36, WHRN, ZNF408, ZNF423, ZNF513

Gene set: Blindness
Link: https://www.disgenet.org/browser/0/1/0/C0750958
